Organism: Homo sapiens
Source: miEAA, NPInter precursor

microRNAs (1):
- hsa-mir-26a-1

microRNA set: SLC25A30
